# TG(24:0/20:5(5Z,8Z,11Z,14Z,17Z)/20:4(5Z,8Z,11Z,14Z))

Organism: Homo sapiens
Source: Harmonizome dataset HMDB Metabolites of Enzymes
Set type: metabolite
Association: protein-metabolite associations by manual literature curation
Measurement: association by literature curation

Genes (34):
- APOA1 (apolipoprotein A1)
- APOA4 (apolipoprotein A4)
- APOA5 (apolipoprotein A5)
- APOB (apolipoprotein B)
- APOC3 (apolipoprotein C3)
- APOE (apolipoprotein E)
- CD36 (CD36 molecule (CD36 blood group))
- CEL (carboxyl ester lipase)
- CES1 (carboxylesterase 1)
- CETP (cholesteryl ester transfer protein)
- CPT1A (carnitine palmitoyltransferase 1A)
- CPT1B (carnitine palmitoyltransferase 1B)
- CPT2 (carnitine palmitoyltransferase 2)
- DGAT1 (diacylglycerol O-acyltransferase 1)
- DGAT2 (diacylglycerol O-acyltransferase 2)
- LIPA (lipase A, lysosomal acid type)
- LIPC (lipase C, hepatic type)
- LIPE (lipase E, hormone sensitive type)
- LIPF (lipase F, gastric type)
- LIPG (lipase G, endothelial type)
- LPL (lipoprotein lipase)
- MGLL (monoglyceride lipase)
- MOGAT1 (monoacylglycerol O-acyltransferase 1)
- MOGAT2 (monoacylglycerol O-acyltransferase 2)
- MOGAT3 (monoacylglycerol O-acyltransferase 3)
- MTTP (microsomal triglyceride transfer protein)
- P4HB (prolyl 4-hydroxylase subunit beta)
- PLB1 (phospholipase B1)
- PNLIP (pancreatic lipase)
- PNLIPRP1 (pancreatic lipase related protein 1)
- PNLIPRP2 (pancreatic lipase related protein 2 (gene/pseudogene))
- PNPLA3 (patatin like domain 3, 1-acylglycerol-3-phosphate O-acyltransferase)
- PNPLA4 (patatin like domain 4, phospholipase and triacylglycerol lipase)
- SLC27A1 (solute carrier family 27 member 1)

Link: http://www.hmdb.ca/metabolites/HMDB47642
